# oxysterol binding

Organism: Schizosaccharomyces pombe
Source: Gene Ontology annotations
Aspect: molecular function
Evidence codes: IBA biological aspect of ancestor; ISO sequence orthology

Binding to oxysterol, an oxidized form of cholesterol.

Genes annotated directly (2):
- osh41 (oxysterol binding protein): enables, IBA
- osh42 (oxysterol binding protein): enables, IBA

Genes annotated directly: enables, ISO (4):
osh2, osh3, osh6, oss1

Identifier: GO:0008142
Parent terms: is a sterol binding
